Organism: Homo sapiens
Source: MSigDB 2026.2.Hs, Human Phenotype Ontology

Members (238):
KMT2B, CRELD1, WAC, MAN2B1, IFT172, RNU4ATAC, COL9A1, CHD3, RNU6ATAC, ZMIZ1, CLDN11, BAP1, JKAMP, PDZD8, NOG, MARK2, MYO1H, STXBP1, FBXW7, CAMSAP1, COL1A2, MIR184, USP9X, LMX1B, APC2,
CLDN16, GLRB, RFWD3, SMARCAL1, ALDH3A2, VARS1, SCUBE3, BRCA1, MAD2L2, SDCCAG8, SCLT1, DPAGT1, LRRC8C, SLC25A24, OTUD5, ZNF469, ARHGEF2, MAG, COL17A1, TFE3, CHD4, ADNP, CARS1, DBR1, EMC1,
FBN1, SGSM3, OVOL2, PPP1R12A, HGD, DPYD, ASH1L, SCAPER, MYT1L, NEUROD2, NR6A1, ERCC2, FANCA, AEBP1, AGBL5, AHDC1, ZEB1, CCDC47, KDM5B, CAMK2B, SLX4, ERCC4, ZFX, BBS12, GALNT2,
NIPBL, LTBP3, BRIP1, COL8A2, ADAMTSL2, RAP1B, TBCE, ERI1, SETBP1, FLNA, PIGQ, MKKS, TARS1, RNU4-2, MED16, FEM1B, CLDN19, LIG4, TEAD1, GRIA1, IFT74, CEP290, BBS10, HDAC4, DSE,
INTS1, PPFIA3, EMILIN1, NRAS, RNF2, SLC38A8, TCF4, KRAS, EFEMP1, FANCE, TRIM32, BBS4, C1QBP, BBS2, EBF3, CFAP418, CHST14, NOTCH3, DNAJC21, FANCI, GNPTAB, BBIP1, TRIM37, TRA2B, KIDINS220,
PPP2R5D, POLR3GL, UBAP2L, RHOA, FANCG, POGZ, FANCD2, TYR, INTS11, ARCN1, COL9A3, ARL6, SHOC2, MPLKIP, CEP19, PACS2, GTF2H5, TUB, MKS1, CHRDL1, AARS1, PRDM5, BBS9, LMBRD2, FIBP,
PRMT7, ZBTB7A, MBTPS2, CRNKL1, CHST6, CC2D2A, SMG8, FDXR, MBD5, PITX2, VSX1, EDEM3, XRCC2, LZTFL1, ZEB2, CHMP1A, UBE2T, GRHL2, COL4A5, ADAMTS2, TCEAL1, BBS1, SETD5, RAD51C, BRCA2,
UBE3B, RAD51, PRKAR1B, KCNV2, PALB2, PIEZO2, MAP3K7, CNGA3, H1-4, FANCF, ARID1B, CAPRIN1, PIGT, GATAD2B, BBS7, TBC1D7, RNF113A, DYRK1A, ROBO3, NSD1, PBX1, TGFBI, KAT6A, BBS5, SLC39A8,
RNU5B-1, GTF2E2, FAAP100, COL4A1, GPR143, RECQL4, HK1, NPHP1, SLC2A10, PIK3R1, TNPO2, WDPCP, PAN2, CCDC28B, SLC4A11, BLOC1S3, TTC8, ERCC3, HRAS, NFIX, FANCC, ARPC4, YY1, AP3D1, PAX2,
EXOSC5, IFT27, FANCL, FANCB, ANKRD11, KDM6B, KIF11, PTBP1, CACNA1F, CAMTA1, KDM2B, RERE, FANCM

Gene list: HP_ASTIGMATISM
Astigmatism. A type of refraction error associated with abnormal curvatures on the anterior and/or posterior surface of the cornea. [HPO_CONTRIBUTOR:DDD_ncarter, https://orcid.org/0000-0002-0736-9199, https://orcid.org/0000-0003-0986-4123]
Exact source: HP:0000483
